Disease: Beck-Fahrner syndrome
Species: Homo sapiens
Database: GenCC gene-disease validity submissions
Identifier: MONDO:0032922

Genes (1):
- TET3 (tet methylcytosine dioxygenase 3): moderate (semidominant, Ambry Genetics); limited (autosomal recessive, ClinGen) PMID:20639862 PMID:23217707; definitive (autosomal dominant, ClinGen) PMID:20639862 PMID:21892189; moderate (semidominant, Illumina) PMID:24757058 PMID:28555658; 6 more
